# extramedullary

Organism: Homo sapiens
Source: Harmonizome dataset GeneRIF Biological Term Annotations
Set type: biological term
Association: gene-biological term associations from literature-supported statements describing functions of genes
Measurement: association by literature curation

Genes (20):
JAK2 MTHFR TP53 MNDA PTEN FLT1 HBB TFRC PTK2 CD7 SELL ITGB2 IL5 CRH HOXB7 APP NCAM1 CXCL12 MPL CCND1
